# sterol sensor activity

Organism: Gallus gallus
Source: Gene Ontology annotations
Aspect: molecular function
Evidence codes: IEA electronic annotation

Binding to and responding, e.g. by conformational change, to changes in the cellular level of a sterol.

Genes annotated directly (2):
- RILP (Rab interacting lysosomal protein): contributes to, IEA
- RAB7A (RAB7A, member RAS oncogene family): contributes to, IEA

Identifier: GO:0032935
Synonyms: sterol sensing activity
Parent terms: is a lipid sensor activity
